CTD Gene-Disease Associations
Organism: Homo sapiens
Source: Harmonizome
Disease-gene interactions from manually curated literature

## Pilomatrixoma
OMIM mapping confirmed by DO. [SN]. (Human Disease Ontology, DOID_5374)
Genes: CTNNB1, MUTYH

## Kernicterus
Genes: UGT1A1

## Retrognathia
An abnormality in which the mandible is mislocalised posteriorly. (Human Phenotype Ontology, HP_0000278)
Genes: PRRX1

## Trimethylaminuria
Increased concentration of trimethylamine in the urine. (Human Phenotype Ontology, HP_0003614)
Genes: FMO3

## Favism
A glucosephosphate dehydrogenase deficiency characterized by a hemolytic reaction to consumption of broad beans. (Human Disease Ontology, DOID_13628)
Genes: G6PD

## Trichuriasis
A parasitic helminthiasis infectious disease that involves parasitic infection located_in intestine in humans, has_material_basis_in Trichuris trichiura, which is transmitted_by ingestion of food contaminated with egg-carrying soil. The infection has_symptom abdominal pain, has_symptom diarrhea, has_symptom rectal prolapse and has_symptom growth retardation. (Human Disease Ontology, DOID_1252)
Genes: IFNG, MPO

## Polyradiculopathy
Genes: TRPV1

## REYNOLDS SYNDROME
Reynolds syndrome (RS) is an autoimmune disorder characterized by the association of primary biliary cirrhosis (PBC) with limited cutaneous systemic sclerosis (lcSSc) (see these terms). (Orphanet Rare Disease Ontology, Orphanet_779)
Genes: LBR

## Dysgnathia complex
Genes: PRRX1

## Anisocoria
Anisocoria, or unequal pupil size, may represent a benign physiologic variant or a manifestation of disease. (Human Phenotype Ontology, HP_0009916)
Genes: CASP3, PPBP

## Keratoconus 4
Genes: KTCN4

## Primrose syndrome
Genes: ZBTB20

## Macrostomia
Distance between the oral commissures more than 2 SD above the mean. Alternatively, an apparently increased width of the oral aperture (subjective). (Human Phenotype Ontology, HP_0000154)
Genes: PTCH2, MACST, FRAS1

## Homocarnosinosis
A gamma-amino butyric acid metabolism disorder that is characterized by an excess of homocarnosine in the brain and has_material_basis_in a deficiency of serum carnosinase in its ability to hydrolyze homocarnosine. (Human Disease Ontology, DOID_0060177)
Genes: CNSN, CNDP1

## Synesthesia
Genes: SYNSTH

## Sandhoff Disease
OMIM mapping confirmed by DO. [SN]. (Human Disease Ontology, DOID_3323)
Genes: HEXB

## 2-Hydroxyglutaricaciduria
An amino acid metabolic disorder that is an autosomal recessive neurometabolic disorder characterized by the significant elevation of urinary levels of hydroxyglutaric acid causing progressive brain damage. (Human Disease Ontology, DOID_0050573)
Genes: D2HGDH, IDH2, L2HGDH

## Aphonia
Genes: IL6

## Erythromelalgia
Genes: SCN9A, ABCB1

## Polyendocrinopathies, Autoimmune
Genes: AIRE

## Acrodermatitis enteropathica
Genes: SLC39A4

## CK SYNDROME
Genes: NSDHL

## Dysostoses
Genes: ACTB

## Tn Syndrome
Genes: C1GALT1C1

## Pycnodysostosis
An osteochondrodysplasia that has_material_basis_in a mutation in the CTSK gene which results_in dwarfism, brittle bones, osteopetrosis, shortening of the distal phalanges. (Human Disease Ontology, DOID_0080038)
Genes: CTSK

## Tauopathies
Genes: MAPT

## Hydroxykynureninuria
Genes: KYNU

## Lead Poisoning
Genes: ALAD, MMP9

## Capgras Syndrome
A delusional disorder in which a person holds a delusion that a friend, spouse, parent, or other close family member has been replaced by an identical-looking impostor. (Human Disease Ontology, DOID_6680)
Genes: TRH, BAX

## Keratoconus 3
Genes: KTCN3

